Set: 4-(2-(5,6,7,8-tetrahydro-5,5,8,8-tetramethyl-2-naphthalenyl)-1-propenyl)benzoic acid
Species: Homo sapiens
Database: Harmonizome dataset CTD Gene-Chemical Interactions
Link: http://ctdbase.org/detail.go?type=chem&acc=C038864
Set type: chemical
Association: gene-chemical associations by manual literature curation
Measurement: association by literature curation

Genes (23):
- TGM2 (transglutaminase 2)
- RB1 (RB transcriptional corepressor 1)
- NRL (neural retina leucine zipper)
- SLC2A4 (solute carrier family 2 member 4)
- RXRA (retinoid X receptor alpha)
- BCL2 (BCL2 apoptosis regulator)
- CASP3 (caspase 3)
- CCNA2 (cyclin A2)
- TBC1D4 (TBC1 domain family member 4)
- NR1H4 (nuclear receptor subfamily 1 group H member 4)
- CCND3 (cyclin D3)
- CCNE1 (cyclin E1)
- CYP19A1 (cytochrome P450 family 19 subfamily A member 1)
- IL2 (interleukin 2)
- AKT1 (AKT serine/threonine kinase 1)
- RARG (retinoic acid receptor gamma)
- CCND1 (cyclin D1)
- RARA (retinoic acid receptor alpha)
- GJA1 (gap junction protein alpha 1)
- STS (steroid sulfatase)
- RARB (retinoic acid receptor beta)
- BAX (BCL2 associated X, apoptosis regulator)
- CDKN2B (cyclin dependent kinase inhibitor 2B)
